# retinitis pigmentosa 71

Organism: Homo sapiens
Source: Rat Genome Database disease ontology annotations
Evidence codes: IAGP association of genotype and phenotype

A retinitis pigmentosa that has material basis in mutation in the IFT172 gene on chromosome 2p23.

Genes annotated directly (1):
- IFT172 (intraflagellar transport 172): IAGP from ClinVar; IAGP from OMIM; IAGP from ClinVar PMID:16199547; 6 more

Identifier: DOID:0110363
Synonyms: RP71
Parent terms: is a autosomal recessive disease; is a retinitis pigmentosa
